# TET2-AS1

Organism: Homo sapiens
Source: Enrichr library lncHUB lncRNA Co-Expression
Set type: genes whose expression correlates most with the named gene across public RNA-seq samples
Resource: https://amp.pharm.mssm.edu/lnchub/

Genes (100):
WDFY2, RC3H1, NUTM2G, SPDYE1, NLRP3, LYST, NPIPB8, FCN1, TAS2R30, TLR8, IL17RA, SPDYE5, MNDA, PIK3CG, OCLM, HACD4, BTBD18, SIRPB2, SPDYE21, NAIP, S100Z, TET2, CD300LB, DOCK2, DMXL2,
HELZ, NLRP12, MEFV, MPEG1, GCNT7, ZEB2, NBPF19, IRAK3, MS4A4E, AGO4, LRRC37A, CCDC200, ANKRD36B, GAPT, ARRDC5, CLEC12A, TSSK4, SPDYE2, POU5F2, MYO1F, BIN2, LILRA1, ANKRD36, DOCK8, RPA4,
TAS2R20, MIS18BP1, RXFP2, ATG16L2, JMJD1C, TSPAN16, SUMO4, ATAD2B, USP15, CLEC12B, VPS13C, ATP8B4, TAS2R43, TAS2R19, RASGRP4, PTPRC, AOAH, TAS2R46, PEAK3, SIRPD, SPDYE2B, GPR52, GPR141, TMEM71, TAS2R60,
GAB3, EBLN2, APAF1, SPDYE16, BAZ2B, SPDYE6, SSH2, CYBB, CD33, FYB1, CD300E, TAS2R41, OR52K2, ANKRD44, EVI2B, NPIPB9, CNTRL, RGS18, FCAR, SIRPB1, C11orf65, KMT2C, NLRC4, NCKAP1L, CCR2
